Organism: Homo sapiens
Source: Harmonizome dataset Pathway Commons Protein-Protein Interactions
Set type: interacting protein
Association: protein-protein associations from low-throughput or high-throughput protein-protein interaction data
Measurement: association by data aggregation

Genes (66):
- DGKG (diacylglycerol kinase gamma)
- CABLES1 (Cdk5 and Abl enzyme substrate 1)
- CLCA2 (chloride channel accessory 2)
- APOA1 (apolipoprotein A1)
- CHUK (component of inhibitor of nuclear factor kappa B kinase complex)
- HBA2 (hemoglobin subunit alpha 2)
- PDZRN4 (PDZ domain containing ring finger 4)
- SETX (senataxin)
- PCED1B (PC-esterase domain containing 1B)
- PEG3 (paternally expressed 3)
- SPATA31A7 (SPATA31 subfamily A member 7)
- BNC1 (basonuclin zinc finger protein 1)
- MCL1 (MCL1 apoptosis regulator, BCL2 family member)
- RESF1 (retroelement silencing factor 1)
- LDB3 (LIM domain binding 3)
- GCN1 (GCN1 activator of EIF2AK4)
- NPHS1 (NPHS1 adhesion molecule, nephrin)
- SGO2 (shugoshin 2)
- QTRT2 (queuine tRNA-ribosyltransferase accessory subunit 2)
- SLC1A5 (solute carrier family 1 member 5)
- SPAST (spastin)
- F2 (coagulation factor II, thrombin)
- DCC (DCC netrin 1 receptor)
- DICER1 (dicer 1, ribonuclease III)
- ITGA2 (integrin subunit alpha 2)
- BCL2L1 (BCL2 like 1)
- APOE (apolipoprotein E)
- IKBKB (inhibitor of nuclear factor kappa B kinase subunit beta)
- TTN (titin)
- APOC3 (apolipoprotein C3)
- APOA4 (apolipoprotein A4)
- PRSS1 (serine protease 1)
- BCL2L11 (BCL2 like 11)
- GRAP2 (GRB2 related adaptor protein 2)
- DMD (dystrophin)
- APOA2 (apolipoprotein A2)
- CEP44 (centrosomal protein 44)
- LAT (linker for activation of T cells)
- JARID2 (jumonji and AT-rich interaction domain containing 2)
- CAMTA1 (calmodulin binding transcription activator 1)
- SCN5A (sodium voltage-gated channel alpha subunit 5)
- BCL2 (BCL2 apoptosis regulator)
- SLA2 (Src like adaptor 2)
- AP4E1 (adaptor related protein complex 4 subunit epsilon 1)
- ALB (albumin)
- TLN2 (talin 2)
- NLRC4 (NLR family CARD domain containing 4)
- KRT1 (keratin 1)
- TIAM1 (TIAM Rac1 associated GEF 1)
- MYL4 (myosin light chain 4)
- MYLK3 (myosin light chain kinase 3)
- CROT (carnitine O-octanoyltransferase)
- BAK1 (BCL2 antagonist/killer 1)
- CNOT1 (CCR4-NOT transcription complex subunit 1)
- APOC1 (apolipoprotein C1)
- PALB2 (partner and localizer of BRCA2)
- SORBS3 (sorbin and SH3 domain containing 3)
- BCL2L2-PABPN1 (BCL2L2-PABPN1 readthrough)
- RANBP3 (RAN binding protein 3)
- KRT10 (keratin 10)
- THRAP3 (thyroid hormone receptor associated protein 3)
- SLC9A8 (solute carrier family 9 member A8)
- BAX (BCL2 associated X, apoptosis regulator)
- BCL2A1 (BCL2 related protein A1)
- SLC25A13 (solute carrier family 25 member 13)
- TRAPPC11 (trafficking protein particle complex subunit 11)

Gene set: BBC3
BCL2 binding component 3. This gene encodes a member of the BCL-2 family of proteins. This family member belongs to the BH3-only pro-apoptotic subclass. The protein cooperates with direct activator proteins to induce mitochondrial outer membrane permeabilization and apoptosis. It can bind to anti-apoptotic Bcl-2 family members to induce mitochondrial dysfunction and caspase activation. Because of its pro-apoptotic role, this gene is a potential drug target for cancer therapy and for tissue injury. Alternative splicing results in multiple transcript variants. [provided by RefSeq, Dec 2011] (NCBI Entrez Gene Database, 27113)
Link: http://www.ncbi.nlm.nih.gov/gene/27113
